Organism: Homo sapiens
Source: ChEA3 tissue library, prostate
Content: genes co-expressed with the factor in samples of this tissue

Co-expressed genes (300):
LYPLA2P3, RP11-159H20.3, ZDHHC11, CDHR3, GPT, BRF1, FEZF2, ACTL10, RP11-259G18.3, BEND3, CCDC144NL, SLC34A3, CTC-461H2.2, FOXA1, RP4-730D4.1, SRCIN1, UGT1A11P, SLC12A8, VWA3A, CTXN1, ZBTB12, AJM1, RP1-276J11.3, SAMD5, RNF224,
RP1, C8orf82, SLC26A1, VDAC1P13, WDR90, STUM, PWWP2B, AC025750.5, CTBP1, SOWAHD, PODXL2, CBX2, PRAME, POMZP3, EEF1B2P8, NAALADL2, RRP7A, PRR36, REPIN1, ING1, SLC16A8, TPRN, BDH1, SYNE4, SAPCD2,
SPATC1, GRID2IP, SOX12, SLC25A10, AP4M1, RBBP8NL, CHDH, SSPOP, IQCE, UVSSA, PAK4, TRAF4, ERGIC1, MESP1, RP1-313L4.4, LIG3, MCRIP2, GRIN1, TLE3, PLCZ1, FAM185A, IFRD1, HADHAP1, EHMT2, CCDC85C,
ERBB3, METTL27, PPP3CA, TFAP4, TANC1, PTPRT, EN2, SH3RF1, EIF4E2P1, IRS2, LRATD1, ZIC5, AGFG2, SLED1, CA15P2, COQ8A, ENTPD2, AC073109.2, ARMC3, SHISA8, AC006539.3, KCNG3, ZBTB42, RP11-1070B7.2, ARFGEF3,
ZNF703, BRAT1, LRP3, PYCR1, TBC1D16, LRRC45, AKT1, SMKR1, PASK, RNF208, HAGHL, IGHVII-44-2, CBS, TRMU, TBC1D24, RP11-598D12.4, DAZAP1, APC2, CTD-3107M8.1, AIRE, FASN, GS1-124K5.10, FN3K, FZD9, TBCD,
HIP1, ZBTB7B, FZD5, AC007237.2, SLC6A10P, RP11-280O24.3, IQANK1, AC136616.1, ACER3, TMEM168, AGAP3, CRYZP1, DECR2, CATSPER2P1, HOXC6, DOT1L, PCDHB12, B4GALNT4, ABCB8, CPT1A, JUND, IGHV7-40, TRIM11, HSD17B1P1, MKNK2,
PRRC2A, SOHLH2, SPHK2, NEXMIF, CTAGE15, AC103563.3, ASPSCR1, ZNF595, CHTF18, PPP1R16A, CARNS1, MACROH2A1, MAZ, CHCHD10, TRIM27, HLA-DRB9, ATOH1, MCRIP2P1, PGBD4P6, CLBA1, AC003080.4, HNRNPL, NUDT8, FADS2, GET4,
TPPP, UNKL, IGHVIII-38-1, VN1R53P, RP11-577H5.1, RP11-570J4.1, ZNF783, AC000095.9, BRI3, KLHL26, SLC19A2, DENND1A, CCNH, RGL4, EBF2, AC008268.2, VASH2, CSAG1, RP11-218E15.1, HOMER2P1, DNAI1, CA15P1, ACSL1, CCDC166, GATA2,
CADPS, SCAMP4, CCNL2P1, AC000078.5, ABCA3, LRFN1, PCDHB13, LRRC4C, SRMS, NVL, MTARC1, NUP210, RP11-744O11.2, ZNF467, AC103563.2, MYO6, GSE1, CCDC78, IGHVII-33-1, MTA1, CYB561, POLR3H, CBLN2, SASH1, CA8,
TMEM184A, PALS2, RAB11FIP4, QRICH2, RTN4RL2, NSMF, PCDHGB3, RAB17, C21orf58, AB019438.66, SEPTIN3, FOXRED2, SLC46A1, NRARP, F12, GRAMD4, NXPH4, GALR3, ZNF837, LARGE2, ARHGAP33, USP22, SPTBN2, ZNF3, RNASEH1P2,
ZNF140, MESP2, P3H4, AMD1, PTPN18, BRAFP1, RP1-169K13.3, DIPK1B, PPFIA3, AKT2, APOBEC3AP1, XYLB, UBE3C, RNPS1, DPP7, ASAH1, PLEKHH1, VPS37C, NUP43, AC006987.4, VN1R42P, RNASEH1P1, EPS15L1, RGL2, INSIG1,
TSPY9, CCDC116, TRIB1, ACAD9, PAXIP1, SLC12A5, RP11-130N24.2, RAB26, RP11-654F3.1, ACTR3B, ICA1, EFNA2, GTF2IP23, PTCHD3P2, MMP15, DPY19L2, KHDRBS3, DOC2GP, MZF1, FTH1P20, CA10, COL26A1, SMIM45, RP11-566K19.11, NR4A2

Transcription factor: MNX1 (motor neuron and pancreas homeobox 1)
